Organism: Caenorhabditis elegans
Source: WormEnrichr library GO Cellular Component GeneRIF Predicted zscore
Set type: genes predicted for the term from their co-expression with genes already linked to it

Genes (200):
acl-8, acly-2, acs-13, acs-19, acs-4, bath-40, bris-1, C01F1.6, C06A1.4, C10G11.6, C14B1.7, C17H12.2, C27D9.1, car-1, cars-1, cbd-1, cct-7, cct-8, cdc-48.1, ced-3, cept-2, cey-2, cgh-1, chs-1, cogc-1,
copb-1, cpg-1, cpg-2, cul-3, cye-1, cyld-1, cyp-31A2, D1044.6, dagl-2, daz-1, dhhc-8, dpf-5, dro-1, eat-6, efr-3, egg-1, egg-2, egg-3, egg-6, elli-1, exoc-8, F26F2.7, F31F6.1, F41H10.3, F45F2.10,
F54E12.2, F56C9.10, farl-11, fzr-1, gfat-1, gfat-2, gla-3, gld-1, gld-4, gldi-2, gln-5, gsy-1, gtbp-1, gyf-1, H05L14.2, hipr-1, hpo-11, hpo-27, hpo-40, hrde-1, hsp-1, hsp-6, hum-1, hum-2, ife-3,
ilcr-2, ima-2, imph-1, inpp-4B, ipla-1, K11H3.4, K12D12.5, kars-1, kca-1, larp-1, larp-5, let-711, lin-23, lin-36, lin-41, lin-45, lip-1, lotr-1, luc-7L3, M01B12.4, M04F3.5, M106.2, maco-1, maph-1.2, mars-1,
mask-1, max-2, memi-3, mex-1, mrp-4, mrp-7, mtm-10, nhl-2, nos-1, nos-3, npp-14, npp-7, npp-9, nte-1, oma-2, par-3, par-4, parp-1, pdzd-8, perm-1, pipp-4P, pitr-1, plk-3, pod-1, ppm-1.A,
pqn-20, psme-4, ptc-1, ptpn-22, ptr-2, puf-10, puf-11, puf-3, puf-5, pup-2, pygl-1, R07B7.2, R10H10.7, R148.3, rabx-5, rbc-2, rde-12, rev-3, rike-1, rme-1, rme-2, rme-8, rml-1, rnp-8, rpn-1,
rskn-1, scav-2, sec-16A.1, sel-5, skn-1, slc-30A9, slmp-1, snx-3, sqv-1, sqv-4, sqv-5, T04A8.7, T05H10.1, T19B4.5, T21B10.3, T23B12.6, T24D1.3, taf-6.2, tars-1, tcc-1, tsg-101, tsn-1, uba-1, ubxn-3, unc-11,
usp-4, vab-1, vacl-14, vbh-1, vgln-1, vha-7, vit-4, vps-35, vps-54, wago-1, wago-4, Y39A1A.22, Y41D4B.4, Y50D7A.8, Y51F10.3, Y53F4B.18, Y54G11A.1, Y55B1AR.2, Y56A3A.16, Y57A10A.31, Y59A8B.21, Y65A5A.2, ZK688.5, zyg-8, zyg-9

Set: vesicle coat (GO:0030120)
